Compound: hMAO-B/MB-COMT-IN-1
Species: Homo sapiens
Database: Probes & Drugs

Targets (4):
- MAOB (monoamine oxidase B): biochemical pActivity 5.6
- MAOA (monoamine oxidase A): biochemical pActivity 6.1
- COMT (catechol-O-methyltransferase): biochemical pActivity 5.6
- ALOX5 (arachidonate 5-lipoxygenase): biochemical pActivity 5.68
